Organism: Homo sapiens
Source: Gene Ontology annotations
Aspect: biological process
Evidence codes: IC inferred by curator; IDA direct assay; IEA electronic annotation; IMP mutant phenotype; ISS sequence or structural similarity

Genes annotated directly (17):
- ANKRD1 (ankyrin repeat domain 1): involved in, IDA PMID:20599664
- ATM (ATM serine/threonine kinase): involved in, IMP PMID:9733515
- ATR (ATR checkpoint kinase): involved in, IDA PMID:9733515; IMP PMID:9925639
- CDKN2A (cyclin dependent kinase inhibitor 2A): involved in, IDA PMID:9529249
- DDX5 (DEAD-box helicase 5): involved in, IMP PMID:15660129
- EEF1E1 (eukaryotic translation elongation factor 1 epsilon 1): involved in, IEA; ISS
- HIC1 (HIC ZBTB transcriptional repressor 1): involved in, ISS
- ING4 (inhibitor of growth family member 4): involved in, IDA PMID:15251430
- MSX1 (msh homeobox 1): involved in, IC PMID:15705871
- PLA2R1 (phospholipase A2 receptor 1): involved in, IMP PMID:19197340
- PMAIP1 (phorbol-12-myristate-13-acetate-induced protein 1): involved in, IMP PMID:15102863
- PYHIN1 (pyrin and HIN domain family member 1): involved in, IDA PMID:16479015
- RPL26 (ribosomal protein L26): involved in, IMP PMID:16213212
- SPRED1 (sprouty related EVH1 domain containing 1): involved in, IEA; ISS (has input TP53) PMID:20736167
- SPRED2 (sprouty related EVH1 domain containing 2): involved in, IEA; ISS (has input TP53) PMID:20736167
- ZNF385A (zinc finger protein 385A): involved in, IMP PMID:17719541
- ZNHIT1 (zinc finger HIT-type containing 1): involved in, IDA PMID:17700068

GO term: positive regulation of DNA damage response, signal transduction by p53 class mediator
Any process that activates, maintains or increases the rate of the cascade of processes induced by the cell cycle regulator phosphoprotein p53, or an equivalent protein, in response to the detection of DNA damage.
Identifier: GO:0043517
Synonyms: positive regulation of p53 induced by DNA damage response; up regulation of DNA damage response, signal transduction by p53 class mediator; up-regulation of DNA damage response, signal transduction by p53 class mediator; upregulation of DNA damage response, signal transduction by p53 class mediator
Parent terms: is a regulation of DNA damage response, signal transduction by p53 class mediator; is a positive regulation of signal transduction by p53 class mediator
Regulates: positively regulates DNA damage response, signal transduction by p53 class mediator
